Organism: Homo sapiens
Source: Harmonizome dataset LINCS KinomeScan Kinase Inhibitor Targets
Set type: small molecule
Association: kinase-small molecule associations by percent inhibition of kinase by small molecule
Measurement: chemical bioactivity

Genes (72):
AURKA, DDR1, NTRK3, NTRK2, CSF1R, NTRK1, FGFR4, DCLK3, FLT3, INSRR, CDKL2, SLK, MAP4K2, FGFR3, MAP3K3, TIE1, STK16, CAMK1D, NUAK2, AURKB, MAP4K5, FLT4, AXL, DCLK2, TNIK,
ULK2, MAP4K4, FGFR2, MARK3, CHEK1, PHKG2, CLK2, AURKC, STK26, STK17A, CLK1, INSR, DCLK1, MINK1, EPHB6, CAMKK2, IGF1R, MAP3K20, SRC, NUAK1, MARK2, LCK, STK35, STK24, MERTK,
BLK, PAK5, STK25, TEK, NEK2, TAOK3, STK3, MYLK2, MELK, MARK4, MAP3K11, CLK4, ZAP70, HCK, BMP2K, MUSK, SIK1, TBK1, FES, FYN, MAP3K9, TSSK1B

Gene set: AZD4547
A member of the class of benzamides that is a carboxamide resulting from the formal condensation of the carboxy group of 4-(cis-3,5-dimethylpiperazin-1-yl)benzoic acid with the amino substituent of 5-[2-(3,5-dimethoxyphenyl)ethyl]-1H-pyrazol-3-amine. It is an inhibitor of the fibroblast growth factor receptor (FGFR). (Chemical Entities of Biological Interest Ontology, CHEBI_63453)
